Organism: Danio rerio
Source: ZFIN single-gene phenotypes, by affected structure or process
Aspect: biological process

Genes whose perturbation gives this phenotype (2):
- emx3 (empty spiracles homeobox 3): (disrupted) WT + MO2-emx3 + MO3-emx3 + MO4-tp53 ZDB-PUB-090807-11
- anos1a (anosmin 1a): (disrupted) jt0012Tg + MO2-anos1a ZDB-PUB-090526-33; (disrupted) AB + MO2-anos1a ZDB-PUB-090526-33

Phenotype: olfactory bulb development
The progression of the olfactory bulb over time from its initial formation until its mature state. The olfactory bulb coordinates neuronal signaling involved in the perception of smell. It receives input from the sensory neurons and outputs to the olfactory cortex.
Identifier: GO:0021772
Parent terms: is a animal gross anatomical part developmental process; part of olfactory lobe development
